Organism: Homo sapiens
Source: Harmonizome dataset WikiPathways Pathways 2014
Set type: pathway

Genes (19):
- CNR1 (cannabinoid receptor 1)
- PTGER3 (prostaglandin E receptor 3)
- S1PR4 (sphingosine-1-phosphate receptor 4)
- TBXA2R (thromboxane A2 receptor)
- S1PR2 (sphingosine-1-phosphate receptor 2)
- LPAR1 (lysophosphatidic acid receptor 1)
- PTGFR (prostaglandin F receptor)
- PTGER1 (prostaglandin E receptor 1)
- PTGIR (prostaglandin I2 receptor)
- PTGER4 (prostaglandin E receptor 4)
- PTGER2 (prostaglandin E receptor 2)
- CNR2 (cannabinoid receptor 2)
- PTAFR (platelet activating factor receptor)
- MTNR1A (melatonin receptor 1A)
- S1PR3 (sphingosine-1-phosphate receptor 3)
- MTNR1B (melatonin receptor 1B)
- GPR50 (G protein-coupled receptor 50)
- S1PR1 (sphingosine-1-phosphate receptor 1)
- PTGDR (prostaglandin D2 receptor)

Gene list: Small Ligand GPCRs(Homo sapiens)
Link: http://www.wikipathways.org/instance/WP247_r74422
